Gene set: udp
Organism: Homo sapiens
Source: Harmonizome dataset GeneRIF Biological Term Annotations
Set type: biological term
Association: gene-biological term associations from literature-supported statements describing functions of genes
Measurement: association by literature curation
A pyrimidine ribonucleoside 5'-diphosphate that has formula C9H14N2O12P2. (Chemical Entities of Biological Interest Ontology, CHEBI_17659)

Genes (14):
- FOXA1 (forkhead box A1)
- OGT (O-linked N-acetylglucosamine (GlcNAc) transferase)
- UGT3A1 (UDP glycosyltransferase family 3 member A1)
- ENTPD4 (ectonucleoside triphosphate diphosphohydrolase 4)
- UGT1A6 (UDP glucuronosyltransferase family 1 member A6)
- UGT1A9 (UDP glucuronosyltransferase family 1 member A9)
- UGT1A1 (UDP glucuronosyltransferase family 1 member A1)
- P2RY6 (pyrimidinergic receptor P2Y6)
- GCNT1 (glucosaminyl (N-acetyl) transferase 1)
- B3GAT2 (beta-1,3-glucuronyltransferase 2)
- CXCL8 (C-X-C motif chemokine ligand 8)
- C5 (complement C5)
- B4GALT1 (beta-1,4-galactosyltransferase 1)
- PLCB3 (phospholipase C beta 3)
